# Neoplasms, Neuroepithelial

Organism: Homo sapiens
Source: DisGeNET, all sources
Class: Neoplastic Process

Score below 0.1, mostly text-mined (46):
BCOR, FGFR1, MGMT, BRAF, ALCAM, ANXA1, APC, BCL6, BDNF, CD34, CDH1, GRIN2A, H3-3A, H3-3B, HSPA4, HSPD1, IDH1, MAP2, MDM2, CD99, MME, MN1, ABCC1, NELL1, NELL2,
ABCB1, PPARA, SMARCB1, SOX9, SOX10, TOP2A, TOP2B, ABCC3, OLIG2, IGF2BP1, TBC1D9, MPRIP, OTP, HPGDS, NOX4, HSPA14, MARCKSL1, WLS, SLCO6A1, GSTK1, MIR1246

UMLS: C0206715
